# piRNA processing

Organism: Homo sapiens
Source: Gene Ontology annotations
Aspect: biological process
Evidence codes: IBA biological aspect of ancestor; IEA electronic annotation; IMP mutant phenotype; ISS sequence or structural similarity

A process leading to the generation of a functional piRNA. piRNAs (Piwi-associated RNAs) are a class of 24- to 30-nucleotide RNAs derived from repeat or complex DNA sequence elements and processed by a Dicer-independent mechanism.

Genes annotated directly (8):
- DDX4 (DEAD-box helicase 4): involved in, ISS
- PIWIL2 (piwi like RNA-mediated gene silencing 2): involved in, IBA; IEA
- PLD6 (phospholipase D family member 6): involved in, IBA; IEA
- TDRD12 (tudor domain containing 12): involved in, ISS
- PNLDC1 (PARN like ribonuclease domain containing exonuclease 1): involved in, IMP PMID:34347949
- MOV10L1 (Mov10 like RNA helicase 1): involved in, ISS
- GPAT2 (glycerol-3-phosphate acyltransferase 2, mitochondrial): involved in, ISS; IEA
- TDRD9 (tudor domain containing 9): involved in, ISS; IEA

Genes annotated directly: involved in, IBA (5):
- PIWIL1 (piwi like RNA-mediated gene silencing 1)
- PIWIL3 (piwi like RNA-mediated gene silencing 3)
- PIWIL4 (piwi like RNA-mediated gene silencing 4)
- TDRD6 (tudor domain containing 6)
- TDRD7 (tudor domain containing 7)

Genes annotated directly: involved in, ISS; IBA; IEA (6):
- HENMT1 (HEN methyltransferase 1)
- FKBP6 (FKBP prolyl isomerase family member 6 (inactive))
- TDRD1 (tudor domain containing 1)
- MAEL (maelstrom spermatogenic transposon silencer)
- EXD1 (exonuclease 3'-5' domain containing 1)
- TDRKH (tudor and KH domain containing)

Shown not to apply (1):
- TEX15 (testis expressed 15, meiosis and synapsis associated): involved in, ISS

Further genes annotated to more specific terms (1):
- GTSF1 (gametocyte specific factor 1)

Identifier: GO:0034587
Synonyms: piRNA biogenesis; PIWI-associated RNA biogenesis; PIWI-associated RNA processing
Parent terms: is a regulatory ncRNA processing
Child terms with annotated genes: secondary piRNA processing (4); primary piRNA processing (2)
